# sensory perception of chemical stimulus

Organism: Caenorhabditis elegans
Source: Gene Ontology annotations
Aspect: biological process
Evidence codes: IBA biological aspect of ancestor; IEA electronic annotation; IGI genetic interaction; IMP mutant phenotype; TAS traceable author statement

The series of events required for an organism to receive a sensory chemical stimulus, convert it to a molecular signal, and recognize and characterize the signal. This is a neurological process.

Genes annotated directly (13):
- arl-13 (ADP-ribosylation factor-like protein 13B): involved in, IMP PMID:20231383
- bas-1 (Aromatic-L-amino-acid decarboxylase): involved in, IMP PMID:18984564
- ceh-36 (Homeobox protein ceh-36): involved in, IMP PMID:15095973
- clr-1 (Receptor-type tyrosine-protein phosphatase;protein-tyrosine-phosphatase): involved in, IMP PMID:29742100
- cng-1 (Cyclic nucleotide-binding domain-containing protein): involved in, IGI with pkc-1 (occurs in AIA) PMID:21414922; IGI with gcy-28 (occurs in AIA) PMID:21414922; IMP (occurs in AIA) PMID:21414922; IBA
- gcy-28 (Receptor-type guanylate cyclase gcy-28): involved in, IMP PMID:18817734; IGI with scd-2 (occurs in AIA) PMID:21414922; IGI with pkc-1 (occurs in AIA) PMID:21414922; IMP PMID:21414922
- hen-1 (HEsitatioN behavior): involved in, IGI with scd-2 (occurs in AIA) PMID:21414922; IMP (occurs in AIA) PMID:21414922
- mod-1 (Serotonin-gated chloride channel mod-1): involved in, IMP PMID:19193891
- pkc-1 (Protein kinase C;Protein kinase C-like 1B): involved in, IGI with cng-1 (occurs in AIA) PMID:21414922; IGI with scd-2 (occurs in AIA) PMID:21414922; IGI with gcy-28 (occurs in AIA) PMID:21414922; IMP (occurs in AIA) PMID:21414922
- scd-2 (ALK tyrosine kinase receptor homolog scd-2): involved in, IGI with hen-1 (occurs in AIA) PMID:21414922; IGI with pkc-1 (occurs in AIA) PMID:21414922; IGI with gcy-28 (occurs in AIA) PMID:21414922; IMP (occurs in AIA) PMID:21414922
- ser-5 (G-protein coupled receptors family 1 profile domain-containing protein): involved in, IMP PMID:19193891
- sra-10 (Serpentine receptor class alpha-10): involved in, TAS PMID:7585938; IEA
- tmc-1 (Transmembrane channel-like protein 1): involved in, IMP PMID:23364694

Genes annotated directly: involved in, IBA (6):
che-6, cng-2, cng-3, gpa-17, gsa-1, tax-4

Genes annotated directly: involved in, IEA (174):
srg-13, sra-21, sra-20, sre-11, srg-32, sre-40, Y54G2A.38, srg-60, srg-3, sre-2, srg-50, srg-26, sra-31, gcy-9, sre-23, srg-25, srg-8, sra-9, srg-48, sre-1, srb-16, srb-15, sre-47, srg-54, srg-10,
srg-57, srg-67, srv-3, srg-28, srg-11, srg-22, srb-13, sre-18, srb-3, sre-24, sra-27, sre-28, srg-16, sre-38, sre-6, sre-33, srg-42, sre-56, sra-24, srb-18, sre-8, sre-35, sre-15, srb-11, K11E4.6,
srg-14, srg-2, srg-40, sre-52, sra-33, srg-4, srg-21, sra-32, sra-35, sre-22, srg-51, srg-45, srg-9, sra-8, srg-36, srg-46, srg-24, srg-47, sre-55, sra-14, sre-44, sre-45, D2023.1, srg-31, sra-6,
sra-25, srb-6, sre-36, srb-5, sre-46, srg-5, srg-33, sre-48, srg-6, srb-17, srv-2, sra-26, srg-34, srg-55, srg-59, sra-23, sra-17, sre-41, sre-27, sra-4, srg-23, sra-28, sre-26, sre-3, R13A5.15,
sre-21, srg-61, sre-20, sre-4, srg-64, srg-66, sre-37, C54C6.4, sre-49, sre-54, srg-68, sre-32, sre-7, sra-30, srg-38, srg-17, sre-9, srg-30, sre-42, sre-29, sra-18, srg-27, sra-12, sre-19, sra-3,
srb-1, sre-16, srg-1, sra-29, T10G3.4, sra-13, srb-19, sre-43, srg-53, sre-14, sre-5, srg-29, R11G10.3, sre-53, sra-7, T10G3.2, srb-12, sre-12, srg-69, Y54G2A.77, sre-13, R05F9.7, sre-50, srg-62, sra-34,
srg-20, srv-5, F57G9.7, srg-58, sre-10, sre-31, sra-1, sre-34, sra-38, srg-65, sre-39, srg-39, srg-56, sra-11, sra-22, sre-51, srg-41, sra-36, sre-30, srg-7, sra-2, srg-37, srg-44, srg-15

Further genes annotated to more specific terms (193):
C03H5.7, C03H5.9, C06B3.1, C55A1.1, egl-4, egl-47, F10A3.12, F59A1.15, gcy-27, gcy-33, gcy-34, glr-1, glr-7, gpa-3, gpc-1, gpc-2, gur-3, K05D4.9, K10C9.4, lim-6, lite-1, odr-1, odr-10, R10E8.5, rgs-1,
rgs-3, sra-37, sra-39, sri-10, sri-11, sri-12, sri-13, sri-14, sri-15, sri-16, sri-17, sri-4, sri-5, sri-6, sri-7, sri-9, srx-97, str-1, str-101, str-102, str-103, str-106, str-108, str-109, str-111,
str-112, str-113, str-114, str-115, str-116, str-118, str-119, str-120, str-121, str-123, str-124, str-125, str-129, str-130, str-131, str-134, str-135, str-136, str-138, str-139, str-140, str-141, str-143, str-144, str-145,
str-146, str-148, str-149, str-150, str-151, str-153, str-154, str-155, str-156, str-158, str-159, str-160, str-161, str-162, str-163, str-164, str-165, str-166, str-168, str-169, str-170, str-171, str-172, str-173, str-174,
str-175, str-177, str-178, str-180, str-181, str-182, str-185, str-187, str-188, str-190, str-193, str-196, str-198, str-199, str-2, str-200, str-204, str-205, str-206, str-207, str-208, str-209, str-211, str-214, str-217,
str-220, str-221, str-222, str-225, str-226, str-227, str-228, str-229, str-230, str-231, str-232, str-233, str-236, str-238, str-240, str-243, str-244, str-245, str-246, str-247, str-248, str-249, str-250, str-252, str-253,
str-254, str-255, str-256, str-257, str-258, str-260, str-261, str-262, str-263, str-264, str-267, str-268, str-3, str-77, str-78, str-79, str-81, str-82, str-83, str-84, str-85, str-86, str-87, str-88, str-89,
str-90, str-92, str-93, str-94, str-96, str-97, str-99, T06C12.11, W08G11.5, Y105C5B.8, Y19D10A.1, Y19D10A.2, Y37H2C.4, Y45G12C.10, Y45G12C.6, Y57G11C.46, Y6E2A.1, Y9C9A.5

Identifier: GO:0007606
Synonyms: chemosensory perception
Parent terms: is a sensory perception
Child terms with annotated genes: sensory perception of smell (187); detection of chemical stimulus involved in sensory perception (203); sensory perception of taste (14)
